remoxipride
Homo sapiens, DrugCentral

Targets (6):
- HTR1A (5-hydroxytryptamine receptor 1A): pKd 5.4; gpcr
- SIGMAR1 (sigma receptor chaperone 1): pKi 7.26; membrane receptor
- DRD3 (dopamine receptor D3): pKi 7.155; gpcr
- DRD4 (dopamine receptor D4): pKi 5.41; gpcr
- HTR2A (5-hydroxytryptamine receptor 2A): pKi 5.509; gpcr
- DRD2 (dopamine receptor D2): antagonist; mechanism of action; pIC50 6.06; gpcr
